Organism: Homo sapiens
Source: ChEA3 tissue library, pancreas
Content: genes co-expressed with the factor in samples of this tissue

Co-expressed genes (299):
IGLON5, SSC4D, NREP, SMTNL2, SBK1, IGDCC3, SOX11, ART5, MEX3A, COL4A5, NIPSNAP1, RCOR2, GPC2, NLGN4X, TMEFF1, SLC7A3, TMEM35A, TUBB2B, SINHCAF, SPSB4, TMSB15A, FIGNL2, LHFPL1, KDM6A, PCDHB2,
TEAD2, PLPPR3, TGIF2, LRRN1, AC104131.1, PCDHGB4, KDM5B, CBX2, COL4A6, MFAP2, GYG2, AMOT, TBX22, FAM171A2, ZMYM3, CTPS2, RP11-350D17.3, ARID3B, EMID1, GATA4, COL26A1, MDK, PMEL, TSPAN6, E2F5,
GUCA1A, ADAMTS7, IGF2BP1, STK26, FZD2, GAL3ST3, SPMIP5, LIN28B, HEPH, ISX, HIC2, PARD6G, CLDN6, SMIM10L2A, VANGL2, FREM2, TUBB4A, PTN, FOXA1, PLEKHA8, SALL1, SMIM10L2B, CPXM1, FBLN1, MOXD1,
DLL1, CTXN1, CRABP1, LRRC4B, ZCCHC12, ERLEC1P1, SLITRK2, ARID3A, MACROH2A2, PBX2, IGF2, QPRT, RNASEH1P1, LLGL1, CTNND2, CTD-2005D20.1, RHOU, LAMA1, KLHL13, CADM4, FAM131B, RARB, TMEM178A, GATA6, TYRO3,
PRKAB2, FGD1, LIN28A, BRSK1, RP11-235G24.2, PAPSS1, DPY19L3, HNRNPA0, LYPD6, VRTN, CRISPLD1, ACSS3, ADGRL3, SP8, DBN1, SMO, MYCL, RP11-344E13.1, IGSF3, FBN3, TSGA10IP, CD276, DPYSL5, CCKBR, GTF2IP4,
RCN2, TRIM24, MYCN, EFNB3, ZC4H2, PLEKHG4B, MSI1, ZNF738, TMEM98, MARCKSL1, RNASEH1P2, SCUBE3, ZNF532, EFS, CCDC60, SALL2, KCTD16, ADH5, PLS3, CRYM, SERPINF2, SOX2, SOX21, FZD7, GPC6,
APOE, HNRNPLL, KEL, LRCH2, HDAC2, TCF7L1, ADGRA3, CASK, LYPD6B, UGT3A1, ZNF764, PRTG, CCDC8, RAP2C, KDM1A, WASF3, VPS37D, MARCKS, WDR86, CRACD, NXPH2, MSH6, ADAMTS16, WFIKKN1, HOXA1,
PCDHB5, ARHGAP42P2, CCDC160, NINL, CTD-2342I9.1, CDX2, FRAS1, PRR5-ARHGAP8, AGPAT4, PABPC4L, IGDCC4, FSTL1, RBM46, RAD1P2, SEMA6A, SULT1C4, VWCE, MEGF10, ANOS1, JPH3, MLLT11, PTPN5, NPY5R, SELENOV, AMHR2,
CCNJ, NPY1R, TMEM200B, NONO, ITM2C, EXTL2, PRCP, PLCL1, NT5DC2, UBTD2, KLHDC8B, CDH2, ELAPOR2, EPHA6, C5, HMGA2, BASP1, DCPH1, DCAF12L2, FGFR2, NRXN3, B4GALNT4, ADGRL2, RBFOX2, ADAMTS19,
FAM162B, CKAP4, OLFML3, TIA1, CLDN19, GLB1, ZNF286A, PXDN, C20orf96, CUX2, MYH10, LL22NC03-24A12.9, CIB2, ROBO1, MAGED4B, RBBP4, MTA3, RP11-364B14.3, RASSF9, ZBTB39, RP11-692N5.2, KLHL7, MEX3B, BDH2, PGM5P4,
CA14, LDHB, CECR2, SERPINF1, ACVR2B, RP11-540D14.8, NAP1L1P1, DCX, CDH6, BMF, P3H1, DSC2, IL17RD, TRABD2B, HOXB1, SERPINA11, TTYH1, CNN3, KIAA1191, PLCD1, NR6A1, EFNA4, RAB11FIP4, GFRA1, SSBP3,
IGFBP2, POU3F4, SLC2A14, HS6ST2, SALL4, PBX1, CERS4, DPYSL4, RNF122, ROR2, SVOPL, CDK16, LINGO1, SERTM2, CCNJL, C2CD4C, CAMK2D, TCF3, WWC2, NLGN2, TMEM47, RAB34, PTPRG, CNTNAP2

Transcription factor: PURG (purine rich element binding protein G)
